NEFAZODONE
Homo sapiens, Probes & Drugs

Targets (49):
- ADRA1B (adrenoceptor alpha 1B): other; biochemical pActivity 6.24
- MEN1 (menin 1): biochemical pActivity 4.85
- OPRK1 (opioid receptor kappa 1): biochemical pActivity 5.26
- SLC6A4 (solute carrier family 6 member 4): inhibitor; biochemical pActivity 6.7; drug target
- HTR6 (5-hydroxytryptamine receptor 6): biochemical pActivity 6.02
- ACHE (acetylcholinesterase (Yt blood group)): biochemical pActivity 5.98
- GPR35 (G protein-coupled receptor 35): cellular pActivity 5.46
- ADRA2C (adrenoceptor alpha 2C): biochemical pActivity 6.32
- SLC29A1 (solute carrier family 29 member 1 (Augustine blood group)): biochemical pActivity 4.72
- GPR65 (G protein-coupled receptor 65): cellular pActivity 5.47
- DRD4 (dopamine receptor D4): biochemical pActivity 6.53
- ADRB3 (adrenoceptor beta 3): biochemical pActivity 5.02
- ADRA2B (adrenoceptor alpha 2B): biochemical pActivity 6.6
- FPR3 (formyl peptide receptor 3): cellular pActivity 5.43
- ABCC4 (ATP binding cassette subfamily C member 4 (PEL blood group)): cellular pActivity 4.15
- HTR1D (5-hydroxytryptamine receptor 1D): biochemical pActivity 6.92
- HTR2B (5-hydroxytryptamine receptor 2B): biochemical pActivity 7.08; cellular pActivity 5.96
- MAPT (microtubule associated protein tau): biochemical pActivity 4.75
- KMT2A (lysine methyltransferase 2A): biochemical pActivity 4.85
- HTR2A (5-hydroxytryptamine receptor 2A): antagonist; biochemical pActivity 8.24; cellular pActivity 5.85; drug target
- CHRM2 (cholinergic receptor muscarinic 2): biochemical pActivity 5.34; cellular pActivity 5.18
- HRH1 (histamine receptor H1): biochemical pActivity 6.64
- ABCB1 (ATP binding cassette subfamily B member 1): cellular pActivity 5.33
- ADRA1D (adrenoceptor alpha 1D): biochemical pActivity 6.35
- HTR1B (5-hydroxytryptamine receptor 1B): biochemical pActivity 6.58
- ADORA3 (adenosine A3 receptor): biochemical pActivity 4.92
- SLC6A2 (solute carrier family 6 member 2): inhibitor; biochemical pActivity 6.44
- HRH2 (histamine receptor H2): biochemical pActivity 5.84
- TSPO (translocator protein): biochemical pActivity 5.7
- DRD3 (dopamine receptor D3): biochemical pActivity 6.17
- LMNA (lamin A/C): biochemical pActivity 6.95
- SLC6A3 (solute carrier family 6 member 3): inhibitor; biochemical pActivity 6.44
- CCKAR (cholecystokinin A receptor): biochemical pActivity 4.88
- DRD1 (dopamine receptor D1): biochemical pActivity 5.98
- TBXA2R (thromboxane A2 receptor): biochemical pActivity 4.62
- HTR5A (5-hydroxytryptamine receptor 5A): biochemical pActivity 5.96
- TMEM97 (transmembrane protein 97): biochemical pActivity 6.65
- ADRA1A (adrenoceptor alpha 1A): antagonist; biochemical pActivity 6.86; cellular pActivity 5.66
- HTR2C (5-hydroxytryptamine receptor 2C): antagonist; biochemical pActivity 6.74
- ABCB11 (ATP binding cassette subfamily B member 11): biochemical pActivity 5.21; cellular pActivity 5.21
- ADRA2A (adrenoceptor alpha 2A): antagonist; biochemical pActivity 5.86; cellular pActivity 5.18
- TACR1 (tachykinin receptor 1): biochemical pActivity 5.61
- OPRM1 (opioid receptor mu 1): biochemical pActivity 5.27
- DRD2 (dopamine receptor D2): biochemical pActivity 6.35
- HTR7 (5-hydroxytryptamine receptor 7): biochemical pActivity 6.88
- HTR1A (5-hydroxytryptamine receptor 1A): antagonist; biochemical pActivity 6.7; cellular pActivity 5.7
- KCNH2 (potassium voltage-gated channel subfamily H member 2): antagonist; biochemical pActivity 6.05
- CYP3A4 (cytochrome P450 family 3 subfamily A member 4): inhibitor; biochemical pActivity 6.0
- NPSR1 (neuropeptide S receptor 1): biochemical pActivity 4.9
